Organism: Mus musculus
Source: miEAA, GO Annotations indirect mature

microRNAs (94):
- mmu-let-7b-5p
- mmu-miR-101a-3p
- mmu-miR-105
- mmu-miR-1198-3p
- mmu-miR-124-3p
- mmu-miR-125b-2-3p
- mmu-miR-1264-3p
- mmu-miR-129-1-3p
- mmu-miR-129-2-3p
- mmu-miR-129-5p
- mmu-miR-133a-3p
- mmu-miR-145a-5p
- mmu-miR-149-5p
- mmu-miR-150-5p
- mmu-miR-155-5p
- mmu-miR-15a-5p
- mmu-miR-17-5p
- mmu-miR-181a-5p
- mmu-miR-182-5p
- mmu-miR-185-5p
- mmu-miR-1895
- mmu-miR-1896
- mmu-miR-1943-5p
- mmu-miR-195a-5p
- mmu-miR-1971
- mmu-miR-1981-5p
- mmu-miR-199a-3p
- mmu-miR-1b-5p
- mmu-miR-20a-5p
- mmu-miR-214-3p
- mmu-miR-223-3p
- mmu-miR-224-5p
- mmu-miR-291a-3p
- mmu-miR-294-3p
- mmu-miR-295-3p
- mmu-miR-297a-5p
- mmu-miR-297b-3p
- mmu-miR-29b-1-5p
- mmu-miR-302a-3p
- mmu-miR-302b-3p
- mmu-miR-302d-3p
- mmu-miR-3064-5p
- mmu-miR-3065-5p
- mmu-miR-3071-5p
- mmu-miR-3085-3p
- mmu-miR-3087-3p
- mmu-miR-3088-3p
- mmu-miR-30a-5p
- mmu-miR-30c-5p
- mmu-miR-30e-5p
- mmu-miR-31-5p
- mmu-miR-3110-5p
- mmu-miR-324-3p
- mmu-miR-338-5p
- mmu-miR-342-5p
- mmu-miR-3470a
- mmu-miR-3470b
- mmu-miR-3473a
- mmu-miR-3473d
- mmu-miR-34b-3p
- mmu-miR-376c-3p
- mmu-miR-433-3p
- mmu-miR-451a
- mmu-miR-466a-3p
- mmu-miR-466b-3p
- mmu-miR-466c-3p
- mmu-miR-466d-3p
- mmu-miR-466d-5p
- mmu-miR-466e-3p
- mmu-miR-466i-5p
- mmu-miR-466k
- mmu-miR-466l-5p
- mmu-miR-466m-3p
- mmu-miR-466o-3p
- mmu-miR-466p-3p
- mmu-miR-467g
- mmu-miR-497a-5p
- mmu-miR-503-5p
- mmu-miR-505-5p
- mmu-miR-5101
- mmu-miR-5110
- mmu-miR-5113
- mmu-miR-5125
- mmu-miR-5127
- mmu-miR-5135
- mmu-miR-540-3p
- mmu-miR-541-5p
- mmu-miR-674-5p
- mmu-miR-692
- mmu-miR-709
- mmu-miR-714
- mmu-miR-741-3p
- mmu-miR-882
- mmu-miR-9-5p

microRNA set: positive regulation of G1/S transition of mitotic cell cycle (GO:1900087)
